Organism: Gallus gallus
Source: Gene Ontology annotations
Aspect: biological process
Evidence codes: IEA electronic annotation

Genes annotated directly (1):
- INFG (interferon gamma): involved in, IEA

GO term: positive regulation of fructose 1,6-bisphosphate metabolic process
Any process that increases the rate, frequency or extent of fructose 1,6-bisphosphate metabolism. Fructose 1,6-bisphosphate metabolism is the chemical reactions and pathways involving fructose 1,6-bisphosphate, also known as FBP. The D enantiomer is a metabolic intermediate in glycolysis and gluconeogenesis.
Identifier: GO:0060552
Parent terms: is a positive regulation of phosphorus metabolic process
Regulates: positively regulates fructose 1,6-bisphosphate metabolic process
